Organism: Homo sapiens
Source: Enrichr library UK Biobank GWAS v1
Set type: genes mapped to variants associated with a trait
Resource: https://www.ukbiobank.ac.uk/tag/gwas/

Genes (39):
TMEM106B CELF4 SCAND3 METTL9 SORCS3 CHORDC1 SGIP1 PRRC2A IER3 ZSCAN12 TRIM10 RD3L OR5V1 PTPRD CNTNAP5 OR14J1 B4GALNT4 UBD DRD2 TRIM31 GRM5 ZNF322 SH3RF3 POM121L2 HLA-A
LSAMP TCF4 NEGR1 PGBD1 H2BC15 CNTLN YLPM1 DCDC2 EYS RBM4 LHX8 ZNF184 CTNNA3 B3GLCT

Gene list: Seen doctor for nerves/anxiety/tension/depression 2090
